# exudative vitreoretinopathy 5

Organism: Xenopus laevis
Source: Alliance of Genome Resources disease annotations
Evidence codes: IEA electronic annotation

An exudative vitreoretinopathy that has material basis in heterozygous mutation in the TSPAN12 gene on chromosome 7q31.31.

Associated genes (2):
- tspan12.S (tetraspanin 12 S homeolog): implicated via orthology, IEA based on TSPAN12 (Hsa)
- tspan12.L (tetraspanin 12 L homeolog): implicated via orthology, IEA based on TSPAN12 (Hsa)

Identifier: DOID:0111408
Synonyms: EVR5
Parent terms: is a exudative vitreoretinopathy; is a autosomal dominant disease
